Organism: Homo sapiens
Source: miEAA, miRTarBase mature

microRNAs (57):
hsa-let-7a-5p, hsa-let-7b-5p, hsa-let-7c-5p, hsa-let-7d-5p, hsa-let-7e-5p, hsa-let-7f-5p, hsa-let-7g-5p, hsa-let-7i-5p, hsa-miR-101-3p, hsa-miR-1250-3p, hsa-miR-128-3p, hsa-miR-1284, hsa-miR-1297, hsa-miR-1298-3p, hsa-miR-1305, hsa-miR-136-5p, hsa-miR-142-3p, hsa-miR-144-3p, hsa-miR-155-5p, hsa-miR-16-5p, hsa-miR-190a-3p, hsa-miR-192-5p, hsa-miR-202-3p, hsa-miR-215-5p, hsa-miR-216a-3p,
hsa-miR-223-5p, hsa-miR-224-5p, hsa-miR-26a-5p, hsa-miR-26b-5p, hsa-miR-27a-3p, hsa-miR-27b-3p, hsa-miR-297, hsa-miR-29a-3p, hsa-miR-29b-3p, hsa-miR-29c-3p, hsa-miR-3126-3p, hsa-miR-3663-3p, hsa-miR-3668, hsa-miR-3681-3p, hsa-miR-4458, hsa-miR-4465, hsa-miR-4500, hsa-miR-4678, hsa-miR-498-5p, hsa-miR-5011-5p, hsa-miR-515-5p, hsa-miR-516b-5p, hsa-miR-519e-5p, hsa-miR-548c-3p, hsa-miR-556-5p,
hsa-miR-567, hsa-miR-630, hsa-miR-6512-5p, hsa-miR-6867-5p, hsa-miR-767-5p, hsa-miR-7852-3p, hsa-miR-98-5p

microRNA set: TMTC3
